Organism: Homo sapiens
Source: ChEA3 tissue library, colon
Content: genes co-expressed with the factor in samples of this tissue

Co-expressed genes (300):
SLC37A2, ETNK1, EXOC3, SLC9A3, SLC20A1, FAM3B, ADRA2A, DUSP21, SLC27A2, HOXB6, LHFPL3, ASAP3, SLC51A, B4GALNT2, EHHADH, C2CD5, EYA2, OR7E91P, SLC23A3, HADHA, CMBL, SLC22A5, HMGCS2, BDH1, ERBB2,
HADH, FGFR2, FOXA1, LPCAT3, MYO1D, SUCLG2, ETFA, PAPSS2, ADH1C, MAST2, HOXB5, MARVELD3, NPY1R, RFK, PEX11A, CPT1A, MIGA2, CGN, SLC6A9, SLC16A1, CHP2, CYP2B6, SLC17A4, TPRN, UQCRC2,
TLCD4, RETSAT, CROT, CDK20, ECHS1, ACSS2, DTX4, SEPHS2, ARPIN-AP3S2, DRD5, GPT, SLC27A4, DAGLA, RAPGEFL1, YBX2, ACADS, CKMT1A, SPMIP4, SLC9A3P3, SGK2, PROM2, AKAP1, ACOX1, AGFG2, BCL2L15,
PKIB, HSD11B2, RAVER2, ADCY6, ATP5PB, AKR1B10, ANO10, ARHGAP44, WSCD1, TST, EPB41L1, PXMP2, PGAP3, BKGD, CHP1, AHCYL2, KIFAP3, SLC14A2, ABCC3, PHLPP2, URAD, PADI2, MGAT4B, CYP4F12, TDP2,
PPARG, CAT, SLC4A10, MPST, INPP5J, PHYH, DECR1, MGLL, ESRRA, RP11-205A8.3, PDE8A, SRI, GHITM, MTMR11, PGM1, PTK6, USP2, GOLM1, HOXB3, VIPR1, CC2D1A, HSD17B2, ABCD3, SLC35D2, NETO2,
SVOPL, SLC38A4, NHSL3, EPHX2, UQCRFS1P1, COX5A, MCCC2, NR1H4, ANKDD1B, CHPT1, TRIM36, TCEA3, ABR, CASP7, IGSF9, CYCS, CA2, LLGL2, AIFM1, ZNF768, GSTK1, OR2S1P, WASHC2C, GPD1L, MGST3,
CDKN2B, MAPK13, DNAJC11, CMAS, CNNM4, PPP1R14C, TNK1, CWH43, CABP2, FMO4, GNA11, GLTP, PLEKHG6, HNF1B, CD2AP, MPC2, LGALS4, LDHD, NEK3, KCNK5, TRPM4, PAQR5, SLC39A5, EPHA10, AZIN2,
DLG3, TMEM236, PLCD3, HDHD3, HOOK2, CAMK2N1, HOXA5, EDN2, SH3RF2, APPL2, PLEKHH1, MAVS, PTPRF, AUH, NIPSNAP3A, HSD3B2, AMPD1, SOWAHA, SDHB, ESRP2, PFKL, RNF103, HOXB9, HNF4A, LETM1,
TJP3, CORO2A, IQGAP2, MICU2, CHMP4B, SH3BGRL2, FAM47E-STBD1, HIGD1A, CLCN2, GALM, IMPA2, GBA2, MBOAT1, IHH, SUOX, JOSD1, PDCD4, CDC42BPG, SPHK2, CRAT, CD9, ST14, KLC4, KRT20, SLC9A1,
MIER3, CS, CAPN5, UQCRFS1, KCNK10, MIA2, STK38, GALNT12, MCU, ARHGEF16, SCO1, SDR42E1, GDPD3, GRIN1, FZD5, WASHC2A, PLEKHA6, AXDND1, HADHB, RP11-350E12.4, LYPD8, TMT1B, MYH14, TMEM54, NUDT16,
NEURL1B, ADH6, GCNT2, PRXL2A, SUGCT, CDH1, P2RY1, VDAC1, DNM2, OSBPL7, STAP2, UGP2, SCML2P1, NOL4L, ARHGEF37, GRTP1, EIF4EBP2, SLC30A10, ACAD10, FAR2, ENTPD5, COQ4, UNC5B, FARP2, LRRC66,
SLC44A3, CAMSAP3, PITPNM3, KDM4A, FAM107B, ALDH1L1, ASB13, GCNT1, VAV3, IDH3B, BCKDHB, SATB2, ALDH5A1, CRYBG1, APOOP2, ANKH, NAT1, SOWAHB, AKR7A3, SH2D4A, NT5C2, ATP5MC3, GRAMD4, C1orf115, TMEM131

Transcription factor: PITX2 (paired like homeodomain 2)
